Organism: Homo sapiens
Source: Enrichr library DisGeNET
Set type: genes associated with a disease
Resource: https://www.disgenet.org

Genes (15):
C19orf12, COL6A1, COL6A2, COL6A3, DAG1, DPM1, ESCO2, FIG4, FKBP10, FLNA, LGI4, MMP2, NT5C2, RPL10, TOR1AIP1

Set: Ankle contracture
